Cell type: Mucous neck cell, Gastric gland
Species: Mus musculus
Database: CellMarker 2.0
Papers: Chief cell plasticity is the origin of metaplasia following acute injury in the stomach mucosa. Gut 2021 (PMID 34497145)
Tissue: Gastric gland
Condition: normal

Marker genes (1):
- GSII: experiment (PMID 34497145)
